# congenital disorder of glycosylation Ij

Organism: Rattus norvegicus
Source: Alliance of Genome Resources disease annotations
Evidence codes: IEA electronic annotation

A congenital disorder of glycosylation I that is characterized by hypotonia, intractable seizures, developmental delay, microcephaly and severe fetal hypokinesia and has material basis in homozygous or compound heterozygous mutation in the DPAGT1 gene, which encodes UDP-GlcNAc:dolichyl-phosphate N-acetylglucosamine phosphotransferase, on chromosome 11q23.

Associated genes (1):
- Dpagt1 (dolichyl-phosphate N-acetylglucosaminephosphotransferase 1): implicated via orthology, IEA based on Alg7 (Dme), DPAGT1 (Hsa)

Identifier: DOID:0080562
Synonyms: CDG1J; CDG Ij; CDGIj; congenital disorder of glycosylation 1j; congenital disorder of glycosylation type 1J; congenital disorder of glycosylation, type IJ
Parent terms: is a congenital disorder of glycosylation type I; is a autosomal recessive disease
